Organism: Homo sapiens
Source: Harmonizome
Significance values for all gene-SNP pairs testing likelihood that SNP affects gene expression

## chr2_101997119_A_C_b38
SNP on Chromosome 2 (Genotype Tissue Expression, rs1108338)
Genes: IL1R2

## chr6_49453233_T_G_b38
SNP on Chromosome 6 (Genotype Tissue Expression, rs6458693)
Genes: MMUT

## chr3_20070116_G_A_b38
SNP on Chromosome 3 (Genotype Tissue Expression, rs2948094)
Genes: KAT2B

## chr1_66923925_C_T_b38
SNP on Chromosome 1 (Genotype Tissue Expression, rs4655658)
Genes: DNAI4

## chr1_2607567_T_C_b38
SNP on Chromosome 1 (Genotype Tissue Expression, rs10797437)
Genes: MMEL1

## chr7_55753863_T_C_b38
SNP on Chromosome 7 (Genotype Tissue Expression, rs10249231)
Genes: PSPH

## chr6_78833775_C_A_b38
SNP on Chromosome 6 (Genotype Tissue Expression, rs6912683)
Genes: IRAK1BP1

## chr1_1665581_C_G_b38
SNP on Chromosome 1 (Genotype Tissue Expression, rs72634820)
Genes: SLC35E2B

## chr7_56104668_T_C_b38
SNP on Chromosome 7 (Genotype Tissue Expression, rs816410)
Genes: CHCHD2

## chr7_76555666_C_T_b38
SNP on Chromosome 7 (Genotype Tissue Expression, rs10229136)
Genes: POMZP3

## chr2_55097769_C_T_b38
SNP on Chromosome 2 (Genotype Tissue Expression, rs4671238)
Genes: RTN4

## chrX_3523023_A_C_b38
SNP on Chromosome X (Genotype Tissue Expression, rs6641780)
Genes: MXRA5

## chr1_11833232_A_G_b38
SNP on Chromosome 1 (Genotype Tissue Expression, rs72640262)
Genes: MTHFR

## chr7_100831372_C_G_b38
SNP on Chromosome 7 (Genotype Tissue Expression, rs314319)
Genes: EPHB4

## chr11_76401668_G_T_b38
SNP on Chromosome 11 (Genotype Tissue Expression, rs12225661)
Genes: GVQW3

## chr4_76052396_G_C_b38
SNP on Chromosome 4 (Genotype Tissue Expression, rs6848620)
Genes: CXCL11

## chr19_7634646_A_G_b38
SNP on Chromosome 19 (Genotype Tissue Expression, rs11672067)
Genes: XAB2

## chr19_48838980_C_G_b38
SNP on Chromosome 19 (Genotype Tissue Expression, rs17206679)
Genes: HSD17B14

## chr1_3845512_T_C_b38
SNP on Chromosome 1 (Genotype Tissue Expression, rs6699784)
Genes: CEP104

## chr3_45006116_C_T_b38
SNP on Chromosome 3 (Genotype Tissue Expression, rs7612289)
Genes: EXOSC7, ZDHHC3

## chr9_6641465_C_T_b38
SNP on Chromosome 9 (Genotype Tissue Expression, rs1755605)
Genes: GLDC

## chr2_201043814_G_A_b38
SNP on Chromosome 2 (Genotype Tissue Expression, rs67295711)
Genes: PPIL3

## chr6_106519903_T_C_b38
SNP on Chromosome 6 (Genotype Tissue Expression, rs3747787)
Genes: CRYBG1

## chr1_190540720_T_C_b38
SNP on Chromosome 1 (Genotype Tissue Expression, rs814965)
Genes: BRINP3

## chr16_58703171_C_T_b38
SNP on Chromosome 16 (Genotype Tissue Expression, rs149479)
Genes: GOT2

## chr16_4473166_G_A_b38
SNP on Chromosome 16 (Genotype Tissue Expression, rs78538387)
Genes: NMRAL1

## chr3_98015083_G_A_b38
SNP on Chromosome 3 (Genotype Tissue Expression, rs832022)
Genes: CRYBG3, RIOX2

## chr16_1330702_C_T_b38
SNP on Chromosome 16 (Genotype Tissue Expression, rs113718708)
Genes: BAIAP3

## chr4_66047695_C_T_b38
SNP on Chromosome 4 (Genotype Tissue Expression, rs4860202)
Genes: EPHA5

## chr2_231143591_C_T_b38
SNP on Chromosome 2 (Genotype Tissue Expression, rs1035620)
Genes: HTR2B


Collection: GTEx eQTL 2025
